Organism: Homo sapiens
Source: Enrichr library Rummagene signatures
Set type: gene sets mined from supplementary tables of open-access papers
Resource: https://rummagene.com/

Labelled down (21):
- DIP2C (DIP2 acetate--CoA ligase C (putative))
- PTGER3 (prostaglandin E receptor 3)
- SS18 (SS18 subunit of BAF chromatin remodeling complex)
- SKP1 (S-phase kinase associated protein 1)
- TNS1 (tensin 1)
- CAMK2G (calcium/calmodulin dependent protein kinase II gamma)
- CYFIP2 (cytoplasmic FMR1 interacting protein 2)
- ABAT (4-aminobutyrate aminotransferase)
- NXPH3 (neurexophilin 3)
- BMPR1B (bone morphogenetic protein receptor type 1B)
- SH3BGR (SH3 domain binding glutamate rich protein)
- AMPH (amphiphysin)
- PCDH7 (protocadherin 7)
- EFHD1 (EF-hand domain family member D1)
- RBP4 (retinol binding protein 4)
- CASQ2 (calsequestrin 2)
- PDK3 (pyruvate dehydrogenase kinase 3)
- SCUBE3 (signal peptide, CUB domain and EGF like domain containing 3)
- RASSF8 (Ras association domain family member 8)
- PCYT2 (phosphate cytidylyltransferase 2, ethanolamine)
- ACTN2 (actinin alpha 2)

Gene set: PMC9899888-DataSheet 1.csv--DN-Down AS-Down
Study: PMC9899888
